Relations of Homo sapiens MASTL in MSigDB transcription factor motif sets, through Pathway Commons

MASTL has its expression controlled by E4F1; EGR2; EGR3; ELK1; PAX3.